GO term: dTMP catabolic process
Species: Gallus gallus
Database: Gene Ontology annotations
Description: The chemical reactions and pathways resulting in the breakdown of dTMP, deoxyribosylthymine monophosphate.
Identifier: GO:0046074
Synonyms: dTMP breakdown; dTMP catabolism; dTMP degradation
Parent terms: is a pyrimidine deoxyribonucleoside monophosphate catabolic process; is a pyrimidine deoxyribonucleotide catabolic process; is a dTMP metabolic process
Aspect: biological process
Evidence codes: IEA electronic annotation

Genes annotated directly (3):
- NT5M (5',3'-nucleotidase, mitochondrial): involved in, IEA
- UPP1 (uridine phosphorylase 1): involved in, IEA
- UPP2 (uridine phosphorylase 2): involved in, IEA
